Organism: Drosophila melanogaster
Source: FlyEnrichr library GO Biological Process GeneRIF Predicted zscore
Set type: genes predicted for the term from their co-expression with genes already linked to it

Genes (39):
- mop (myopic)
- Ge-1 (Ge-1)
- hang (hangover)
- east (enhanced adult sensory threshold)
- RhoGEF2 (Rho guanine nucleotide exchange factor 2)
- disp (dispatched)
- enok (enoki mushroom)
- msps (mini spindles)
- Pak3 (Pak3)
- larp (La related protein)
- Spc105R (Spc105-related)
- Nup98-96 (Nucleoporin 98-96kD)
- Tlk (Tousled-like kinase)
- Nup358 (Nucleoporin 358kD)
- rno (rhinoceros)
- Nipped-A (Nipped-A)
- mei-41 (meiotic 41)
- Pi3K92E (Phosphatidylinositol 3-kinase 92E)
- Map205 (Microtubule-associated protein 205)
- kug (kugelei)
- cnk (connector enhancer of ksr)
- Pak (p21-activated kinase)
- Dcr-1 (Dicer-1)
- InR (Insulin-like receptor)
- kuz (kuzbanian)
- Nup153 (Nucleoporin 153kD)
- Polr2A (RNA polymerase II subunit A)
- Sym (Symplekin)
- l(2)gd1 (lethal (2) giant discs 1)
- wge (winged eye)
- hyd (hyperplastic discs)
- pds5 (precocious dissociation of sisters 5)
- mld (molting defective)
- fs(1)h (female sterile (1) homeotic)
- RasGAP1 (Ras GTPase activating protein 1)
- Rok (Rho kinase)
- rictor (rapamycin-insensitive companion of Tor)
- trr (trithorax-related)
- spen (split ends)

Gene list: negative regulation of proteasomal protein catabolic process (GO:1901799)
